Gene set: FOOD ADDICTION
Species: Homo sapiens
Database: Enrichr library GWAS Catalog 2025
Set type: genes mapped to variants associated with a trait
Resource: https://www.ebi.ac.uk/gwas

Genes (12):
RGS18, SEPTIN11, OSGEP, PRKCA, RGS21, NTM, CENPW, ADCY2, KLHL33, RSPO3, RNF146, TEP1
